# histone H4-K8 acetylation

Organism: Homo sapiens
Source: Harmonizome dataset GO Biological Process Annotations 2023
Set type: biological process
Association: gene-biological process associations from curated gene annotations
Measurement: association by literature curation

The modification of histone H4 by the addition of an acetyl group to a lysine residue at position 8 of the histone. (Gene Ontology, GO_0043982)

Genes (16):
- HCFC1 (host cell factor C1)
- ING4 (inhibitor of growth family member 4)
- ING5 (inhibitor of growth family member 5)
- JADE1 (jade family PHD finger 1)
- JADE2 (jade family PHD finger 2)
- JADE3 (jade family PHD finger 3)
- KANSL1 (KAT8 regulatory NSL complex subunit 1)
- KANSL2 (KAT8 regulatory NSL complex subunit 2)
- KANSL3 (KAT8 regulatory NSL complex subunit 3)
- KAT7 (lysine acetyltransferase 7)
- KAT8 (lysine acetyltransferase 8)
- MCRS1 (microspherule protein 1)
- MEAF6 (MYST/Esa1 associated factor 6)
- OGT (O-linked N-acetylglucosamine (GlcNAc) transferase)
- PHF20 (PHD finger protein 20)
- WDR5 (WD repeat domain 5)

Link: http://amigo.geneontology.org/amigo/term/GO_0043982
